Gene list: CoREST-HDAC complex
Species: Homo sapiens
Database: Harmonizome dataset CORUM Protein Complexes
Link: http://mips.helmholtz-muenchen.de/genre/proj/corum/complexdetails.html?id=620
Set type: protein complex
Association: protein-protein complex associations from curated complexes
Measurement: association by literature curation

Genes (7):
HDAC1, HDAC2, HMG20B, KDM1A, PHF21A, RCOR1, ZNF217
